Organism: Caenorhabditis elegans
Source: WormEnrichr library GO Molecular Function GeneRIF Predicted zscore
Set type: genes predicted for the term from their co-expression with genes already linked to it

Genes (200):
B0205.9, efl-1, wee-1.3, Y106G6H.16, meg-1, set-21, zif-1, hda-1, ced-4, mig-5, rcor-1, drsh-1, swsn-9, F12F6.1, Y50D4C.6, K09E3.7, zen-4, puf-7, pold-2, C49F5.6, fbxl-2, T10B11.8, tftc-3, aph-1, mbtr-1,
mes-4, nop-1, hil-4, sur-2, C08F8.3, R05D3.8, meg-4, mom-2, rsa-2, scc-1, lsd-1, dnj-5, lag-1, dscc-1, Y53C10A.6, Y18D10A.11, rnr-1, Y106G6H.6, cdc-25.1, F33H2.2, W03C9.2, gon-14, mes-1, sws-1, tbx-36,
rde-10, Y67H2A.10, swd-2.2, sgo-1, gld-3, pold-1, fsn-1, rfc-3, rif-1.1, patr-1, F48A11.4, agt-2, ulp-2, pen-2, mex-6, orc-1, glp-1, puf-6, T12C9.7, rgs-8.1, dnsn-1, F30F8.1, cyk-4, dvc-1, C50B6.3,
swsn-7, ari-1.4, cfp-1, R09F10.3, hil-5, inx-14, F14H3.5, rad-51, wapl-1, tcab-1, ztf-8, vps-39, tbp-1, ify-1, mrg-1, plk-1, mcm-4, meg-3, T05F1.2, orc-4, pcaf-1, Y24F12A.1, lipt-1, T26A5.6, ztf-3,
pos-1, C45G9.2, cpna-3, cids-2, npp-8, sun-1, npp-10, ekl-5, apr-1, mcm-3, ergo-1, air-1, meg-2, ztf-18, cec-3, act-2, arle-14, ttc-5, wdr-5.1, brf-1, nfyc-1, F26G5.1, gon-4, gtf-2H2C, C37C3.9,
jmjd-2, snpc-1.1, gna-2, T16G12.6, tut-2, cyb-1, dsh-2, lin-53, div-1, bath-42, tdpt-1, pash-1, nasp-2, F23D12.2, icp-1, wdr-5.3, gid-1, chtl-1, mex-5, cdl-1, ani-1, jhdm-1, T09B9.1, sumv-1, B0205.1,
K08F9.4, fzy-1, hsr-9, mip-2, rpb-3, mcm-10, F10E9.3, eri-1, spn-4, hira-1, sas-5, cdk-1, C34C12.2, pir-1, capg-2, set-4, usp-46, ints-9, mre-11, spd-2, picc-1, use-1, trcs-2, dcap-2, psf-3,
mcm-7, skpt-1, npp-19, fem-3, F41G3.6, usip-1, lin-54, isw-1, ints-7, lex-1, snpc-4, hcp-6, dut-1, tbg-1, Y94H6A.3, T07F8.4, mys-1, mcm-6, srgp-1, cic-1, rgs-8.2, swsn-2.2, pcn-1, panl-3, pig-1

Gene list: cyclin-dependent protein kinase activity (GO:0097472)
